ZFAT (zinc finger and AT-hook domain containing)
Homo sapiens, ChEA3 tissue library, cervix

Content: genes co-expressed with the factor in samples of this tissue

Co-expressed genes (299):
PTEN ARRB1 AKAP13 TANGO6 TTN YPEL4 MLYCD SMG1P7 GUSBP1 AP000925.2 RHOBTB2 ULK4 DUXAP9 HERC1 RP11-252A24.2 NUMA1 SLC22A25 ITFG2 RP11-807E13.2 NBEA ACTG1P10 LINC00680 GRIP2 RPL23AP52 SLC47A1
EDRF1 BMS1P1 TEX9 CCDC150P1 ZBTB45P1 GUSBP6 LDHAL6B RP3-472M2.2 ANKRD18A HSPA12A RP11-726G1.1 GUSBP2 DOCK1 DNMBP ZFP41 EEF2K LRRC37A17P USP54 SPDYE1 LRRC37B SARM1 RBBP4P1 BMS1P22 BPIFB9P JAKMIP3
CLCN6 KRT18P57 RDH16 SPDYE5 RP11-124L9.2 GSTM2 FAM86DP NUTM2B RP11-458D21.5 TLN2 CCDC171 ZBTB32 CASP8AP2 EIF4ENIF1 FDPSP3 LRP2BP ACAA1 UGT3A1 PDPR IGFL4 PARGP1 SLC71A3P TTC39A POLR1HASP CTC-527H23.1
TAF1 LRIG2 HNRNPA1P76 HNRNPA1P68 RBM19 NCOR1 GAN SNX18P3 PDZK1 SMG1P5 L3HYPDH CSPG4 ZNF462 BX004987.1 RP11-572F4.1 RP11-472I20.6 SMG1P6 BMS1P2 CTD-2311M21.2 NUTM2D NBPF1 KRT18P61 TPCN2 IL17RA UBE2L2
RP11-453N18.1 ULK4P1 SDHAP1 SPECC1L ANKFY1 OR7E100P ZKSCAN2 RP11-124L9.6 TBC1D3B RP11-43F13.1 ZNF19 TAOK1 ZC3H10 CAPS2 RP11-1023L17.1 FBXL22 NAV2 FLRT1 BMS1P4 ZFPM2 SRGAP2 AGAP5 NEURL4 CSPG4P12 SPDYE6
PTPRB FHL1 PAPLN PRDM11 LRRC37A4P NPM1P43 OVOS2P SCG3 RP11-98J23.2 PPFIA1 POMT1 RP11-701H24.9 ZC3H12B CROCCP2 PTPRG NOTCH2NLA BP-21264C1.1 FAM86B1 OR51A10P MMP24 CPSF1P1 CTB-75G16.1 SLC9A7 RP11-345P4.6 AMZ1
C4orf50 CYP4A11 DYNC1H1 SYTL5 CECR7 TULP4 B4GALNT2 THTPA RP4-803A2.2 ZZEF1 SBF2 FBXW8 CCDC148 ACTG1P3 RCL1 PELI3 GTF2IP7 TTC28 HLA-L LRRC37BP1 ZNF518A CCDC32 RP1-228P16.7 BEAN1 ZSWIM8
ULK4P2 GADL1 NBPF11 STRIP1 CCDC180 GUSBP4 SPTBN1 SKINT1L RP11-384K6.6 SYNE3 SMG1P1 RP5-1021I20.4 CROCCP3 ST13P10 SNRPCP4 C20orf204 ALPG ALMS1 PDXDC1 FAM231D CEP192 NBPF12 NFATC3 MRPS6P2 ABCB9
ZNF280D BCLAF3 HMBOX1 RP11-134E15.1 UNC5C CSNK1A1P1 GPATCH2L RP11-9J18.1 PHKA2 RP11-392E22.9 RAB40A HEATR4 PARG C14orf180 VIPR1 TTBK2 ARHGAP42 NUTM2A ACACA NCBP3 AC006116.20 LRRC37A2 MTND1P14 TIMM23B CTB-20D2.1
KIAA1614 INSL6 ZNF75D RNF103 WHAMMP3 MTHFD1P1 CSNK1G1 DNASE1 SLC45A4 ADAM20 TANC2 AL589743.1 SERHL2 RPL23AP55 GFOD3P SETMAR KIAA1671 ALG1L2 OFD1P6Y SLC7A4 RP11-574K11.31 HERC2 CACFD1 PMM2 RP11-686G8.1
BLID FAM135B DNM1P51 RP11-83J16.3 PRR4 PZP2P RP4-533D7.3 FDPSP4 GARNL3 SYNM RP1-283E3.4 PDPK1 RALGPS1 SUGT1P3 NR2E3 RP11-834C11.7 PCBP2P1 PIGL TAB3 CROCC ENO4 GRAMD2B RYR3 FANCC RP11-697N18.3
AP000304.12 RP11-170L3.4 RP11-646I6.3 PDPK2P TEN1-CDK3 RP11-504P24.3 FGF14 NKAPP1 GOLGA7B RP11-100G15.12 TRIO XKR5 CROCC2 RP11-752G15.4 ATP10B PLGLB1 SLC43A2 ANKRD18DP GUSBP9 ANKRD20A3P RP3-354N19.3 ARHGAP11B ANKRD36C KMT2A
